MMV006389
Homo sapiens, Probes & Drugs

Targets (9):
- HT1: biochemical pActivity 4.93
- HTT (huntingtin): biochemical pActivity 4.45
- KMT2A (lysine methyltransferase 2A): biochemical pActivity 4.9
- LMNA (lamin A/C): biochemical pActivity 4.45
- MAPK1 (mitogen-activated protein kinase 1): biochemical pActivity 4.85
- MAPT (microtubule associated protein tau): biochemical pActivity 4.75
- MEN1 (menin 1): biochemical pActivity 4.9
- NPSR1 (neuropeptide S receptor 1): biochemical pActivity 5.0
- SLC2A1 (solute carrier family 2 member 1): biochemical pActivity 4.94
